Transcription factor: SP9 (Sp9 transcription factor)
Species: Homo sapiens
Database: ChEA3 tissue library, lung
Content: genes co-expressed with the factor in samples of this tissue

Co-expressed genes (300):
RP11-703I16.3, RP3-455H14.1, CTD-2299E8.1, PAQR9, HOXD8, KMT5AP1, RP13-395E19.2, RPL12P40, CH17-39B16.5, RP11-697E2.7, OR8B7P, HTATSF1P1, MTND5P27, PRAMEF17, EEF1A1P31, CACNA1A, CACNG7, RP11-820K3.2, AC013470.6, RP11-1198D22.1, FOXD4, RSKR, ZC2HC1C, GIP, AC078899.1,
LRRC4C, ZNF280B, NPM1P11, UBTFL8, METTL16, SSH1, RP11-603B24.1, SHROOM1, LYPD4, PPM1N, PLD5, ALX1, RP11-1084J3.1, CYCSP35, RP11-324H7.1, KLHL30, TTC39C, RPS14P4, TRIML2, RSRC1, SLC2A4, DCLRE1C, PCNX2, MEMO1, COMMD4,
RP11-175P19.2, RP11-334E6.2, SLC17A8, AC091493.1, OR7E126P, SLC35F1, MIX23, MRPS23, C3orf80, RBFOX3, ZSCAN4, NR6A1, CCNL1, NOG, PRCP, CT55, ANO5, PIGX, EEF1B2P3, MYADML, FAM81A, KXD1, ZSWIM9, ENPP1, WIPF3,
RP11-386M24.4, GUSBP9, RP11-123C21.2, AC000367.1, MOGAT3, GBP1P1, RP4-673D20.6, RP11-296E7.1, NEK8, SLC4A1, EMX2, KLLN, SLC26A4, FBXL17, AMER3, NKX3-1, KPNB1, THAP5, HDHD3, UNKL, TIMM50, MIR1915HG, SLITRK1, FOXO3B, RP1-34L19.1,
U2AF1L4, BAP1, RPL6P25, RNF122, BROX, MIA2, SLC60A2P1, RP11-1074O12.1, BPNT1, MNX1, CH17-39B16.1, LLNLF-187D8.1, SLC41A2, TWNK, UBTFL11, FGF12, ARID3A, BICC1, TWIST1, UBQLN4P1, GCNT3, ZNF268, ATP6V1E2, JPH3, TRIM72,
FADS3, RP4-569D19.5, CEP152, RP11-451G4.2, SPATA4, RP11-503N18.5, ZNG1E, TRIM59, ZBTB20, SDC3, ADNP, ZNF414, CBX8, KRTAP5-4, GPR83, SUZ12P1, SLC16A13, STK33P1, USF1, PPARA, CDKL1, EFR3B, GCGR, RP5-994D16.11, SLC30A7,
FOXD2, SPATA17, SCN2B, LRRC19, GABRA5, GDPGP1, PPIL6, RP11-24B13.2, MESP1, PCDHA5, DIS3L, CTD-2547E10.3, RAD52, CNKSR2, SULT1A1, COMP, LRRC37A, GCNT4, DPP6, FAM184B, FAM234B, RNF215, RHPN2, LPIN3, NUDT19,
AC136352.2, GPM6B, RRN3P3, ACVR2A, FOXO1B, PKMP2, CACNA1E, RRS1, SKIDA1, MDGA2, ANKRD13D, OR7E55P, SLC13A1, ZNF66, HNRNPA1P40, SCUBE1, NPAS3, MAP3K10, RP11-566K19.11, BCDIN3D, RP11-428P16.2, FAM76A, ZNF969P, ZNF546, KRT81,
PDE11A, ADRA1B, NOCT, GPLD1, RP11-484L7.1, RBM22P2, NRG2, USP27X, RP11-480O10.2, SFI1, AC009299.5, ZNF836, GABRB3, RP11-462H3.2, KCNJ3, ADD2, CADPS, BTBD7P1, FAM124A, PRRT3, CNNM1, METTL2A, DSTNP1, FAM120A2P, GJD2,
DKK1, ATP8A2P1, ZNF280A, NUS1P1, RRP15, TRIM41, PER2, CPLX4, HMGN1P14, ZYG11A, PCSK6, PLAG1, MAP7, VSIG10, SNAPC3, SLC25A48, FLVCR1, TRIM16, CYB5B, B3GAT2, ZSWIM1, B4GALT1, IGF2BP1, ZNF570, AKR1C3,
DLX6, APLP1, RHOXF2B, RAB2B, RP4-791C19.1, GOLGA6L17P, SRGAP2B, FAM110B, DCUN1D3, MIXL1, IER5L, PCDHGA10, MTHFD2P1, KLHL34, TXNRD3, RPGRIP1L, RP5-862P8.2, FBXO17, HOXA13, ZNF483, GDNF, NPY4R2, PDZD8, CH507-396I9.7, BTG4,
GATA4, ME2, CDC42SE1, AKR1B10, SLC3A1, TRPC1, RP11-356M20.1, KCTD15, SLC29A4, FBXO21, PDSS1, ERCC6L, CLSPN, ENO3, MARVELD3, LTB4R, URI1, FIZ1, ALDH1A1, MYO1E, SHOX2, SOCS6, MS4A10, MEIOC, CDCA2
